Organism: Homo sapiens
Source: Harmonizome dataset HMDB Metabolites of Enzymes
Set type: metabolite
Association: protein-metabolite associations by manual literature curation
Measurement: association by literature curation

Genes (2):
TYMP, CDA

Gene list: 5'-Deoxy-5-fluorouridine
A pyrimidine 5'-deoxyribonucleoside that is 5-fluorouridine in which the hydroxy group at the 5' position is replaced by a hydrogen. It is an oral prodrug of the antineoplastic agent 5-fluorouracil. Designed to circumvent the rapid degradation of 5-fluorouracil by dihydropyrimidine dehydrogenase in the gut wall, it is converted into 5-fluorouracil in the presence of pyrimidine nucleoside phosphorylase. (Chemical Entities of Biological Interest Ontology, CHEBI_31521)
Link: http://www.hmdb.ca/metabolites/HMDB60406
